Organism: Macaca mulatta
Source: Gene Ontology annotations
Aspect: biological process
Evidence codes: IEA electronic annotation

Genes annotated directly (1):
- GRK2 (G protein-coupled receptor kinase 2): involved in, IEA

GO term: negative regulation of relaxation of smooth muscle
Any process that stops, prevents or reduces the frequency, rate or extent of relaxation of smooth muscle.
Identifier: GO:1901081
Synonyms: down regulation of relaxation of smooth muscle; down regulation of smooth muscle relaxation; down-regulation of relaxation of smooth muscle; down-regulation of smooth muscle relaxation; downregulation of relaxation of smooth muscle; downregulation of smooth muscle relaxation
Parent terms: is a negative regulation of relaxation of muscle; is a regulation of relaxation of smooth muscle
Regulates: negatively regulates relaxation of smooth muscle
